Organism: Homo sapiens
Source: Alliance of Genome Resources disease annotations
Evidence codes: IAGP association of genotype and phenotype; IEA electronic annotation

Associated genes (6):
- EXD2 (exonuclease 3'-5' domain containing 2): implicated via orthology, IEA based on Exd2 (Dme)
- LMNA (lamin A/C): implicated, IAGP PMID:12927431
- BLM (BLM RecQ like helicase): implicated via orthology, IEA based on SGS1 (Sce)
- SHOX (SHOX homeobox): implicated via orthology, IEA based on shox (Dre)
- DNA2 (DNA replication helicase/nuclease 2): implicated via orthology, IEA based on DNA2 (Sce)
- WRN (WRN RecQ like helicase): implicated, IAGP PMID:16673358; IAGP | implicated via orthology, IEA based on Wrn (Mmu), wrn (Dre), wrn-1 (Cel)

Disease: Werner syndrome
A progeroid syndrome characterized by premature aging and age-related phenotypes such as atherosclerosis, arteriosclerosis, cataracts, osteoporosis, soft tissue calcification, premature thinning, graying, and loss of hair, as well as a high incidence of some types of cancers and that has material basis in mutations in the WRN gene, on chromosome 8.
Identifier: DOID:5688
Synonyms: adult premature ageing syndrome; adult premature aging syndrome; adult progeria; Werner's syndrome; Werners syndrome; WRN
Parent terms: is a autosomal recessive disease; is a progeroid syndrome; is a Premature Aging; is a DNA Repair-Deficiency Disorders
